TG(18:3(9Z,12Z,15Z)/24:1(15Z)/20:5(5Z,8Z,11Z,14Z,17Z))
Homo sapiens, Harmonizome dataset HMDB Metabolites of Enzymes

Link: http://www.hmdb.ca/metabolites/HMDB55249
Set type: metabolite
Association: protein-metabolite associations by manual literature curation
Measurement: association by literature curation

Genes (34):
- APOA1 (apolipoprotein A1)
- APOA4 (apolipoprotein A4)
- APOA5 (apolipoprotein A5)
- APOB (apolipoprotein B)
- APOC3 (apolipoprotein C3)
- APOE (apolipoprotein E)
- CD36 (CD36 molecule (CD36 blood group))
- CEL (carboxyl ester lipase)
- CES1 (carboxylesterase 1)
- CETP (cholesteryl ester transfer protein)
- CPT1A (carnitine palmitoyltransferase 1A)
- CPT1B (carnitine palmitoyltransferase 1B)
- CPT2 (carnitine palmitoyltransferase 2)
- DGAT1 (diacylglycerol O-acyltransferase 1)
- DGAT2 (diacylglycerol O-acyltransferase 2)
- LIPA (lipase A, lysosomal acid type)
- LIPC (lipase C, hepatic type)
- LIPE (lipase E, hormone sensitive type)
- LIPF (lipase F, gastric type)
- LIPG (lipase G, endothelial type)
- LPL (lipoprotein lipase)
- MGLL (monoglyceride lipase)
- MOGAT1 (monoacylglycerol O-acyltransferase 1)
- MOGAT2 (monoacylglycerol O-acyltransferase 2)
- MOGAT3 (monoacylglycerol O-acyltransferase 3)
- MTTP (microsomal triglyceride transfer protein)
- P4HB (prolyl 4-hydroxylase subunit beta)
- PLB1 (phospholipase B1)
- PNLIP (pancreatic lipase)
- PNLIPRP1 (pancreatic lipase related protein 1)
- PNLIPRP2 (pancreatic lipase related protein 2 (gene/pseudogene))
- PNPLA3 (patatin like domain 3, 1-acylglycerol-3-phosphate O-acyltransferase)
- PNPLA4 (patatin like domain 4, phospholipase and triacylglycerol lipase)
- SLC27A1 (solute carrier family 27 member 1)
